Bardet-Biedl syndrome 9
Drosophila melanogaster, Alliance of Genome Resources disease annotations

A Bardet-Biedl syndrome that has material basis in homozygosity or compound heterozygosity for mutations in the PTHB1 gene on chromosome 7p14.

Identifier: DOID:0110131
Synonyms: BBS9; BBS9-related ciliopathy; BBS9-related condition
Parent terms: is a Bardet-Biedl syndrome
Evidence codes: IEA electronic annotation

Associated genes (1):
- BBS9 (Bardet-Biedl syndrome 9): implicated via orthology, IEA based on BBS9 (Hsa)
